# response to amino acid

Organism: Pseudomonas aeruginosa PAO1
Source: Gene Ontology annotations
Aspect: biological process
Evidence codes: IEA electronic annotation; IMP mutant phenotype

Any process that results in a change in state or activity of a cell or an organism (in terms of movement, secretion, enzyme production, gene expression, etc.) as a result of an amino acid stimulus. An amino acid is a carboxylic acids containing one or more amino groups.

Genes annotated directly (4):
- PA5017 (hypothetical protein): involved in, IMP PMID:22493016
- pctB (chemotactic transducer PctB): involved in, IMP PMID:9353923; IEA
- pctC (chemotactic transducer PctC): involved in, IMP PMID:9353923; IEA
- pctA (chemotactic transducer PctA): involved in, IMP PMID:9353923; IEA

Further genes annotated to more specific terms (4):
carB lrp carA PA4843

Identifier: GO:0043200
Synonyms: response to amino acid stimulus
Parent terms: is a response to acid chemical
Child terms with annotated genes: response to L-leucine (1); cellular response to amino acid stimulus (2); response to L-glutamate (1)
